Transcription factor: Nrf1 (nuclear respiratory factor 1) (part 1 of 3)
Species: Mus musculus
Database: TFLink, small- and large-scale evidence

Targets (11483):
1110004F10Rik 1500011B03Rik 1600014C23Rik 1700001O22Rik 1700013H16Rik 1700028K03Rik 1700056E22Rik 1700064H15Rik 1700069L16Rik 1700128F08Rik 1810010H24Rik 1810024B03Rik 1810062G17Rik 2010109A12Rik 2010315B03Rik 2200002J24Rik 2210016L21Rik 2210418O10Rik 2310009B15Rik 2310022A10Rik 2310033P09Rik 2310057M21Rik 2310061I04Rik 2410002F23Rik 2410137M14Rik
2510039O18Rik 2610021A01Rik 2610318N02Rik 2700049A03Rik 2810021J22Rik 2810408A11Rik 3110001I22Rik 3110070M22Rik 3110082J24Rik 3300002I08Rik 3830403N18Rik 4833439L19Rik 4930404H24Rik 4930447A16Rik 4930447C04Rik 4930503L19Rik 4930519G04Rik 4930522L14Rik 4930523C07Rik 4930524J08Rik 4930544D05Rik 4930544G11Rik 4930544L04Rik 4930550C14Rik 4930558K02Rik
4931422A03Rik 4933406P04Rik 4933408J17Rik 4933424G06Rik 4933427D06Rik 5730522E02Rik 6430548M08Rik 6430550D23Rik 6820408C15Rik 8030441M13Rik 9030612E09Rik 9030624G23Rik 9130213A22Rik 9230112D13Rik 9430015G10Rik 9430097D07Rik 9530068E07Rik A130057D12Rik A330017A19Rik A4galt A530064D06Rik A530084C06Rik A730015C16Rik A730061H03Rik A730071L15Rik
A830005F24Rik A930003A15Rik A930033H14Rik AA474408 Aaas Aacs Aadat Aagab Aak1 Aamdc Aamp Aanat Aars1 Aars2 Aarsd1 Aasdh Aasdhppt Aatf Abat Abca1 Abca14 Abca16 Abca17 Abca2 Abca3
Abca5 Abca7 Abca8a Abca8b Abcb10 Abcb1a Abcb1b Abcb6 Abcb7 Abcb8 Abcb9 Abcc1 Abcc10 Abcc4 Abcc5 Abcc6 Abcc8 Abcd2 Abcd3 Abcd4 Abce1 Abcf1 Abcf2 Abcf3 Abcg1
Abcg2 Abcg3 Abcg4 Abcg8 Abhd10 Abhd11 Abhd12 Abhd13 Abhd14a Abhd14b Abhd16a Abhd17a Abhd17b Abhd17c Abhd18 Abhd2 Abhd3 Abhd4 Abhd5 Abhd6 Abhd8 Abi1 Abi2 Abi3 Abitram
Abl1 Abl2 Ablim1 Ablim2 Abo Abr Abraxas1 Abraxas2 Abt1 Abtb3 Acaa1a Acaa1b Acaa2 Acaca Acacb Acad10 Acad11 Acad12 Acad8 Acad9 Acadl Acadm Acads Acadsb Acadvl
Acan Acap2 Acap3 Acat1 Acat2 Acbd3 Acbd4 Acbd5 Acbd6 Acbd7 Accs Acd Acer3 Ache Acin1 Ackr3 Acly Aco2 Acot1 Acot11 Acot12 Acot13 Acot2 Acot7 Acot8
Acot9 Acox1 Acox3 Acp1 Acp2 Acp5 Acp6 Acp7 Acsf2 Acsf3 Acsl1 Acsl3 Acsl4 Acss2 Actb Actg1 Actl6a Actn2 Actn3 Actn4 Actr10 Actr1a Actr1b Actr2 Actr3
Actr3b Actr5 Actr6 Actr8 Actrt3 Acvr1 Acvr1b Acvr2b Acvrl1 Acy1 Acyp1 Acyp2 Adad2 Adam10 Adam11 Adam12 Adam15 Adam17 Adam22 Adam23 Adam3 Adam30 Adam32 Adam33 Adam5
Adam9 Adamts10 Adamts14 Adamts18 Adamts19 Adamts20 Adamts4 Adamts6 Adamts7 Adamts8 Adamtsl1 Adamtsl4 Adamtsl5 Adap1 Adar Adarb1 Adat1 Adat3 Adck1 Adck2 Adck5 Adcy1 Adcy2 Adcy5 Adcy8
Adcy9 Adcyap1r1 Add1 Add3 Adgra1 Adgra3 Adgrb1 Adgrb2 Adgrb3 Adgre5 Adgrg6 Adgrl1 Adgrl2 Adgrl3 Adgrv1 Adh5 Adhfe1 Adi1 Adipor1 Adipor2 Adk Adm Adnp Adnp2 Ado
Adora1 Adora2b Adpgk Adprh Adprhl1 Adprm Adprs Adra2b Adrb1 Adrb2 Adrm1 Adsl Adss1 Adss2 Aebp1 Aebp2 Aen Afap1 Afap1l1 Afdn Aff1 Aff2 Aff4 Afg1l Afg2a
Afg3l1 Afg3l2 Afmid Aftph Agap1 Agap3 Agbl2 Agbl3 Agbl4 Agbl5 Agfg1 Agfg2 Aggf1 Agk Agl Ago1 Ago2 Ago4 Agpat1 Agpat2 Agpat3 Agpat4 Agpat5 Agps Agrn
Agtpbp1 Agtr1b Agtrap Ahctf1 Ahcy Ahcyl1 Ahcyl2 Ahdc1 Ahi1 Ahrr Ahsa2 AI854703 Aicda Aida Aifm1 Aig1 Aim2 Aimp1 Aimp2 Aire Airim Ajap1 Ajuba Ak2 Ak3
Ak6 Ak9 Akap1 Akap10 Akap11 Akap12 Akap13 Akap17b Akap7 Akap8 Akap9 Akip1 Akirin1 Akirin2 Akr1a1 Akr1b1 Akr1b10 Akr1e1 Akr7a5 Akt1 Akt1s1 Akt2 Aktip Alad Alas1
Alcam Aldh16a1 Aldh18a1 Aldh1a2 Aldh1a3 Aldh1b1 Aldh1l1 Aldh1l2 Aldh3a2 Aldh3b2 Aldh4a1 Aldh6a1 Aldh7a1 Aldh9a1 Aldoa Alg1 Alg10 Alg11 Alg12 Alg13 Alg14 Alg2 Alg3 Alg5 Alg6
Alg8 Alg9 Alk Alkal2 Alkbh1 Alkbh2 Alkbh4 Alkbh5 Alkbh6 Alkbh7 Alkbh8 Alms1 Alox12 Alox12b Alox5ap Aloxe3 Alpl Als2 Als2cl Alyref Alyref2 Amacr Ambra1 Amdhd2 Amer2
Amer3 Amfr Amhr2 Amigo1 Ammecr1 Ammecr1l Amn1 Amotl1 Amotl2 Ampd3 Amt Amz1 Amz2 Anapc1 Anapc10 Anapc11 Anapc13 Anapc15 Anapc16 Anapc2 Anapc4 Anapc5 Anapc7 Ang Angel1
Angel2 Angpt1 Angpt2 Angpt4 Angptl3 Ank Ank2 Ank3 Ankar Ankef1 Ankfy1 Ankhd1 Ankib1 Ankle1 Ankle2 Ankmy1 Ankra2 Ankrd10 Ankrd12 Ankrd13a Ankrd13b Ankrd13c Ankrd13d Ankrd16 Ankrd17
Ankrd24 Ankrd26 Ankrd27 Ankrd28 Ankrd29 Ankrd33b Ankrd34a Ankrd34b Ankrd37 Ankrd39 Ankrd40 Ankrd44 Ankrd45 Ankrd50 Ankrd52 Ankrd54 Ankrd55 Ankrd6 Ankrd63 Ankrd68 Ankrd69 Ankrd9 Anks1 Anks1b Anks3
Anks6 Ankzf1 Anln Ano10 Ano2 Ano4 Ano6 Ano7 Ano8 Anp32a Anp32b Anp32e Anpep Antkmt Anxa11 Anxa2 Anxa3 Anxa5 Anxa6 Anxa7 Aox1 Aox3 Ap1ar Ap1b1 Ap1g1
Ap1g2 Ap1m1 Ap1s1 Ap1s2 Ap1s3 Ap2a1 Ap2a2 Ap2b1 Ap2m1 Ap2s1 Ap3b1 Ap3b2 Ap3d1 Ap3m1 Ap3m2 Ap3s1 Ap4b1 Ap4e1 Ap4m1 Ap5b1 Ap5m1 Ap5s1 Ap5z1 Apaf1 Apba3
Apbb1 Apbb1ip Apbb2 Apbb3 Apc Apc2 Apcdd1 Apeh Apela Apex1 Apex2 Aph1a Aph1b Aph1c Apip Aplf Aplp1 Aplp2 Apmap Apobec1 Apobec2 Apobec3 Apoc2 Apod Apoh
Apold1 Apoo Apool App Appbp2 Appl1 Appl2 Aprt Aptx Aqp11 Aqp3 Aqr Araf Arap1 Arap2 Arb2a Arc Arcn1 Arel1 Arf1 Arf2 Arf4 Arf6 Arfgap1 Arfgap2
Arfgap3 Arfgef1 Arfgef2 Arfgef3 Arfip1 Arfip2 Arfrp1 Arg2 Arhgap1 Arhgap10 Arhgap11a Arhgap12 Arhgap17 Arhgap19 Arhgap20 Arhgap21 Arhgap22 Arhgap23 Arhgap24 Arhgap26 Arhgap27 Arhgap28 Arhgap29 Arhgap33 Arhgap35
Arhgap39 Arhgap4 Arhgap42 Arhgap44 Arhgap45 Arhgdia Arhgdig Arhgef1 Arhgef10 Arhgef10l Arhgef11 Arhgef12 Arhgef15 Arhgef16 Arhgef17 Arhgef18 Arhgef2 Arhgef25 Arhgef26 Arhgef37 Arhgef38 Arhgef39 Arhgef4 Arhgef40 Arhgef6
Arhgef7 Arhgef9 Arid1a Arid1b Arid2 Arid3a Arid3c Arid4a Arid4b Arid5a Arih1 Arih2 Ark2c Ark2n Arl1 Arl10 Arl13b Arl14ep Arl14epl Arl16 Arl2 Arl2bp Arl3 Arl4a Arl4c
Arl4d Arl5a Arl5b Arl6 Arl6ip1 Arl6ip4 Arl6ip5 Arl6ip6 Arl8a Arl8b Armc1 Armc10 Armc2 Armc3 Armc6 Armc7 Armc8 Armc9 Armcx1 Armcx2 Armcx4 Armh3 Arnt Arnt2 Arpc1a
Arpc1b Arpc2 Arpc3 Arpc4 Arpc5 Arpc5l Arpp19 Arpp21 Arrb1 Arrb2 Arrdc1 Arrdc3 Arrdc4 Arsa Arsg Arsk Art3 Art4 Artn Arv1 Arvcf Arx Arxes1 Arxes2 Asah1
Asap1 Asap2 Asap3 Asb1 Asb13 Asb15 Asb3 Asb6 Asb7 Asb8 Ascc1 Ascc2 Ascc3 Ascl2 Ascl4 Ascl5 Asf1a Ash1l Ash2l Asic1 Asic2 Asic3 Asic4 Asl Asns
Asnsd1 Aspa Asph Asphd2 Aspscr1 Asrgl1 Ass1 Astn1 Asxl1 Asxl2 Asz1 Atad1 Atad2 Atad2b Atad3a Atad5 Atat1 Atcay Ate1 Atf1 Atf2 Atf3 Atf5 Atf6 Atf6b
Atf7 Atf7ip Atf7ip2 Atg10 Atg101 Atg12 Atg13 Atg14 Atg16l1 Atg16l2 Atg2a Atg2b Atg3 Atg4a Atg4b Atg4c Atg4d Atg5 Atg7 Atg9a Atg9b Atic Atl1 Atl2 Atl3
Atm Atmin Atn1 Atoh1 Atoh7 Atosa Atosb Atp10a Atp10d Atp11a Atp11b Atp11c Atp12a Atp13a1 Atp13a2 Atp13a3 Atp1a1 Atp1a2 Atp1a3 Atp1b1 Atp1b2 Atp1b3 Atp23 Atp2a2 Atp2b1
Atp2b2 Atp2b3 Atp2c1 Atp4a Atp5f1a Atp5f1b Atp5f1c Atp5f1d Atp5f1e Atp5if1 Atp5mc1 Atp5mc2 Atp5mc3 Atp5me Atp5mf Atp5mg Atp5mj Atp5mk Atp5pb Atp5pd Atp5pf Atp5po Atp6ap1 Atp6v0a1 Atp6v0a2
Atp6v0a4 Atp6v0b Atp6v0c Atp6v0d1 Atp6v0e Atp6v0e2 Atp6v1a Atp6v1b2 Atp6v1c1 Atp6v1c2 Atp6v1d Atp6v1e1 Atp6v1f Atp6v1g1 Atp6v1g2 Atp6v1h Atp7a Atp7b Atp8a1 Atp8b1 Atp8b2 Atp8b3 Atp8b5 Atp9b Atpaf1
Atpaf2 Atpsckmt Atr Atraid Atrip Atrn Atrnl1 Atrx Atxn1 Atxn10 Atxn1l Atxn2l Atxn3 Atxn7 Atxn7l1 Atxn7l2 Atxn7l3 Atxn7l3b AU040320 AU041133 Auh Aunip Aup1 Aurka Aurkc
Auts2 Avl9 Avpi1 Avpr1a Avpr1b AW554918 Awat2 Axdnd1 Axin1 Axin2 Axl AY074887 Aym1 Azi2 Azin1 Azin2 B3galnt1 B3galnt2 B3galt5 B3galt6 B3gat3 B3glct B3gnt5 B430218F22Rik B4galnt3
B4galnt4 B4galt2 B4galt3 B4galt5 B4galt7 B4gat1 B630019K06Rik B930094E09Rik B9d1 B9d2 Babam1 Babam2 Bacc1 Bace1 Bace2 Bach1 Bach2 Bad Bag1 Bag2 Bag4 Bag5 Bag6 Bahcc1 Bahd1
Baiap2 Baiap2l1 Bak1 Bambi Banf1 Bank1 Banp Bap1 Bard1 Barx2 Batf Batf2 Batf3 Bax Baz1a Baz1b Baz2b Bbc3 Bbip1 Bbof1 Bbs1 Bbs10 Bbs12 Bbs4 Bbs5
Bbs7 Bbs9 Bbx BC024978 BC025920 BC030500 BC034090 BC035947 BC049762 BC051019 BC051142 BC106179 Bcam Bcan Bcap29 Bcap31 Bcar1 Bcar3 Bcas1 Bcas2 Bcas3 Bcat1 Bcat2 Bccip Bcdin3d
Bche Bckdha Bckdhb Bckdk Bcl10 Bcl11a Bcl11b Bcl2 Bcl2l1 Bcl2l11 Bcl2l12 Bcl2l13 Bcl2l2 Bcl3 Bcl6 Bcl6b Bcl7a Bcl7b Bcl7c Bcl9 Bcl9l Bclaf1 Bclaf3 Bcor Bcorl1
Bcr Bcs1l Bdh1 Bdh2 Bdkrb2 Bdnf Becn1 Begain Bend3 Bend4 Bend5 Bend6 Best1 Bet1 Bet1l Bfar Bglap3 Bhlhb9 Bhlhe40 Bhlhe41 Bicc1 Bicd1 Bicd2 Bicdl1 Bin1
Bin2 Bin3 Birc2 Birc5 Birc6 Birc7 Bivm Blcap Blm Blmh Blnk Bloc1s1 Bloc1s2 Bloc1s4 Bloc1s5 Bloc1s6 Bltp1 Bltp3a Blvra Blvrb Blzf1 Bmal1 Bmal2 Bmerb1 Bmf
Bmi1 Bmp2k Bmp6 Bmp7 Bmp8b Bmper Bmpr1a Bmpr1b Bmpr2 Bms1 Bmyc Bnc2 Bnip1 Bnip2 Bnip3 Bnip3l Bod1 Bod1l Bok Bola1 Bola2 Bola3 Boll Bop1 Bora
Borcs5 Borcs6 Borcs7 Borcs8 Bpgm Bphl Bpi Bpifb5 Bpnt1 Bpnt2 Bptf Braf Brap Brat1 Brca1 Brca2 Brd1 Brd10 Brd2 Brd3 Brd4 Brd8 Brd9 Brdt Brf1
Brf2 Bri3 Bri3bp Brinp1 Brinp3 Brip1 Brix1 Brk1 Brme1 Brms1 Brms1l Brox Brpf1 Brpf3 Brwd1 Brwd3 Bscl2 Bsdc1 Bsg Bsn Bsnd Bspry Bsx Btaf1 Btbd10
Btbd19 Btbd3 Btbd6 Btbd7 Btbd8 Btbd9 Btf3 Btf3l4 Btg1 Btg2 Btg3 Btnl9 Btrc Bub1 Bub1b Bub3 Bud13 Bud23 Bud31 Bysl Bzw1 C1d C1galt1 C1galt1c1 C1qbp
C1ql4 C1qtnf1 C1qtnf2 C2 C2cd2 C2cd2l C2cd3 C2cd4c C2cd5 C730034F03Rik C8b C8g Ca10 Ca11 Ca12 Ca14 Ca2 Ca7 Ca8 Ca9 Caap1 Cab39 Cabin1 Cables2 Cabp1
Cabyr Cacfd1 Cachd1 Cacna1a Cacna1b Cacna1c Cacna1e Cacna1g Cacna1h Cacna1s Cacna2d1 Cacna2d2 Cacna2d4 Cacnb1 Cacnb2 Cacnb3 Cacng2 Cacng3 Cacng7 Cactin Cacul1 Cacybp Cad Cadm1 Cadm3
Cadm4 Cadps Cadps2 Cage1 Calb2 Calca Calcoco1 Calcoco2 Calcr Cald1 Calhm2 Calm1 Calm2 Calm3 Calml4 Caln1 Calr Calr3 Calu Caly Camk1 Camk1d Camk2a Camk2b Camk2d
Camk2g Camk2n1 Camk2n2 Camk4 Camkk1 Camkk2 Camkmt Camkv Caml Camsap1 Camsap2 Camsap3 Camta1 Camta2 Cand1 Cand2 Cant1 Canx Cap1 Capn1 Capn10 Capn15 Capn2 Capn3 Capn5
Capn7 Capns1 Caprin1 Caprin2 Capstert Capza1 Capza2 Capzb Card11 Card19 Carf Carhsp1 Carinh Carm1 Carmil1 Carmil3 Carnmt1 Cars1 Cars2 Casc3 Casd1 Cask Caskin2 Casp1 Casp2
Casp3 Casp6 Casp8ap2 Casp9 Casq2 Cast Castor1 Castor2 Casz1 Catsper2 Catsperd Catspere2 Catsperg1 Cav2 Cbarp Cbfa2t2 Cbfa2t3 Cbfb Cbl Cblb Cblc Cbll1 Cbln1 Cbln2 Cbln4
Cbr1 Cbr4 Cbs Cbx1 Cbx2 Cbx4 Cbx5 Cbx6 Cbx7 Cbx8 Cby1 Cc2d1a Cc2d1b Ccar1 Ccar2 Ccbe1 Ccdc106 Ccdc107 Ccdc112 Ccdc116 Ccdc117 Ccdc12 Ccdc120 Ccdc121rt3 Ccdc122
Ccdc124 Ccdc126 Ccdc127 Ccdc13 Ccdc134 Ccdc136 Ccdc137 Ccdc138 Ccdc14 Ccdc146 Ccdc15 Ccdc150 Ccdc157 Ccdc159 Ccdc160 Ccdc162 Ccdc163 Ccdc167 Ccdc17 Ccdc171 Ccdc174 Ccdc177 Ccdc18 Ccdc180 Ccdc181
Ccdc186 Ccdc191 Ccdc22 Ccdc25 Ccdc28a Ccdc3 Ccdc30 Ccdc32 Ccdc34 Ccdc38 Ccdc40 Ccdc43 Ccdc47 Ccdc50 Ccdc51 Ccdc57 Ccdc59 Ccdc6 Ccdc60 Ccdc62 Ccdc63 Ccdc66 Ccdc68 Ccdc69 Ccdc71
Ccdc71l Ccdc73 Ccdc77 Ccdc78 Ccdc85c Ccdc86 Ccdc87 Ccdc88a Ccdc88b Ccdc88c Ccdc89 Ccdc90b Ccdc91 Ccdc92 Ccdc93 Ccdc97 Cchcr1 Ccin Ccl22 Ccl25 Ccl26 Ccm2 Ccn2 Ccna1 Ccna2
Ccnb1 Ccnb1ip1 Ccnb2 Ccnc Ccnd2 Ccnd3 Ccndbp1 Ccne1 Ccne2 Ccnf Ccng1 Ccng2 Ccnh Ccni Ccnj Ccnjl Ccnk Ccnl1 Ccnl2 Ccno Ccnt1 Ccnt2 Ccny Ccnyl1 Ccp110
Ccpg1 Ccr10 Ccr7 Ccs Ccser1 Ccser2 Cct3 Cct4 Cct5 Cct6b Cct7 Cct8 Ccz1 Cd151 Cd164 Cd19 Cd1d1 Cd200 Cd22 Cd24a Cd276 Cd2ap Cd300c Cd320 Cd34
Cd40 Cd46 Cd47 Cd52 Cd55 Cd55b Cd59a Cd59b Cd63 Cd68 Cd80 Cd81 Cd82 Cd83 Cd9 Cd99l2 Cdadc1 Cdan1 Cdc123 Cdc14a Cdc14b Cdc16 Cdc20b Cdc23 Cdc25a
Cdc25b Cdc26 Cdc27 Cdc34 Cdc37 Cdc37l1 Cdc42 Cdc42bpa Cdc42bpb Cdc42bpg Cdc42ep3 Cdc42ep4 Cdc42se1 Cdc42se2 Cdc45 Cdc50a Cdc50b Cdc5l Cdc6 Cdc7 Cdc73 Cdca2 Cdca3 Cdca4 Cdca5
Cdca7 Cdca7l Cdca8 Cdh1 Cdh10 Cdh13 Cdh15 Cdh2 Cdh22 Cdh23 Cdh24 Cdh3 Cdh4 Cdh6 Cdh7 Cdh8 Cdin1 Cdip1 Cdipt Cdiptos Cdk1 Cdk10 Cdk11b Cdk12 Cdk13
Cdk14 Cdk15 Cdk16 Cdk17 Cdk19 Cdk20 Cdk2ap1 Cdk2ap2 Cdk4 Cdk5 Cdk5r1 Cdk5r2 Cdk5rap1 Cdk5rap2 Cdk5rap3 Cdk6 Cdk7 Cdk8 Cdk9 Cdkal1 Cdkl2 Cdkl3 Cdkl4 Cdkl5 Cdkn1a
Cdkn1c Cdkn2a Cdkn2aip Cdkn2b Cdkn2d Cdkn3 Cdnf Cdon Cdpf1 Cdr2 Cds1 Cds2 Cdt1 Cdv3 Cdx2 Cdx4 Cdyl Cdyl2 Cebpa Cebpb Cebpd Cebpe Cebpg Cebpz Cebpzos
Cecr2 Celf1 Celf2 Celf4 Celf5 Celf6 Celsr1 Celsr2 Celsr3 Cemip Cenatac Cend1 Cenpa Cenpb Cenpc1 Cenpe Cenpf Cenpi Cenpk Cenpl Cenpm Cenpn Cenpo Cenpp Cenpq
Cenps Cenpt Cenpu Cenpv Cenpw Cenpx Cep104 Cep112 Cep120 Cep126 Cep128 Cep131 Cep135 Cep152 Cep162 Cep164 Cep170 Cep19 Cep192 Cep20 Cep250 Cep290 Cep295 Cep350 Cep41
Cep43 Cep55 Cep57 Cep57l1 Cep63 Cep68 Cep70 Cep72 Cep76 Cep78 Cep83 Cep85 Cep89 Cep97 Cept1 Cercam Cerk Cerkl Cers1 Cers2 Cers5 Cers6 Cert1 Cetn1 Cetn2
Cetn3 Cetn4 Cfap119 Cfap126 Cfap161 Cfap184 Cfap20 Cfap20dc Cfap210 Cfap221 Cfap263 Cfap298 Cfap299 Cfap300 Cfap36 Cfap410 Cfap44 Cfap45 Cfap47 Cfap52 Cfap53 Cfap54 Cfap57 Cfap61 Cfap69
Cfap74 Cfap77 Cfap91 Cfap97 Cfap97d1 Cfap97d2 Cfb Cfdp1 Cfl2 Cflar Cgas Cggbp1 Cgn Cgrrf1 Chac2 Chad Chadl Chaf1a Chaf1b Champ1 Chchd1 Chchd2 Chchd2l2 Chchd3 Chchd4
Chchd5 Chchd6 Chchd7 Chd1 Chd1l Chd2 Chd3 Chd4 Chd5 Chd6 Chd7 Chd8 Chd9 Chek1 Chek2 Cherp Chfr Chga Chic1 Chid1 Chit1 Chka Chkb Chl1 Chmp1a
Chmp1b2 Chmp2a Chmp2b Chmp3 Chmp4b Chmp4c Chmp5 Chmp6 Chmp7 Chn1 Chn2 Chordc1 Chp1 Chpf Chpf2 Chpt1 Chrac1 Chrd Chrdl1 Chrdl2 Chrm2 Chrm3 Chrna3 Chrna4 Chrna7
Chrna9 Chrnb1 Chrnb2 Chrne Chst1 Chst10 Chst11 Chst12 Chst15 Chst2 Chst5 Chst7 Chsy1 Chtf18 Chtf8 Chtop Chuk Churc1 Ciao1 Ciao2a Ciao2b Ciao3 Ciapin1 Ciart Cib1
Cib2 Cibar1 Cic Cilk1 Cimap1b Cimap3 Cimip5 Cinp Cip2a Cipc Cirbp Cirsr Cisd1 Cisd2 Cisd3 Cish Cit Cited1 Cited2 Ciz1 Ckap2 Ckap4 Ckap5 Cklf Ckmt1
Cks1b Cks2 Clasp1 Clasrp Clba1 Clca4b Clcc1 Clcn2 Clcn3 Clcn5 Clcn6 Clcn7 Clcnkb Cldn10 Cldn12 Cldn13 Cldn3 Cldn34c1 Cldn5 Cldn6 Cldn7 Cldnd1 Clec12a Clec16a Clec2g
Clec2l Clec4g Clgn Clhc1 Clic1 Clic4 Clic5 Clint1 Clip1 Clip2 Clip3 Clk1 Clk2 Clk3 Clk4 Clmp Cln3 Cln5 Cln6 Cln8 Clns1a Clock Clp1 Clpb Clpp
Clptm1 Clptm1l Clpx Clspn Clstn1 Clstn3 Clta Cltb Cltc Clu Cluh Clxn Clybl Cmas Cmc1 Cmc2 Cmip Cmklr1 Cmklr2 Cmpk1 Cmss1 Cmtm4 Cmtm7 Cmtm8 Cmtr1
Cmtr2 Cnbd2 Cnbp Cndp2 Cnep1r1 Cnih1 Cnih3 Cnih4 Cnksr2 Cnksr3 Cnmd Cnn1 Cnnm1 Cnnm2 Cnnm3 Cnnm4 Cnot1 Cnot10 Cnot11 Cnot12 Cnot2 Cnot3 Cnot4 Cnot6 Cnot6l
Cnot7 Cnot8 Cnot9 Cnp Cnppd1 Cnpy1 Cnpy2 Cnpy3 Cnpy4 Cnr1 Cnr2 Cnst Cntd1 Cntln Cntn2 Cntn4 Cntnap1 Cntnap2 Cntnap3 Cntnap4 Cntnap5a Cntnap5b Cntnap5c Cntrl Cntrob
Coa3 Coa4 Coa5 Coa7 Coa8 Coasy Cobl Cobll1 Coch Cog1 Cog2 Cog3 Cog4 Cog5 Cog6 Cog7 Cog8 Coil Col11a1 Col12a1 Col13a1 Col15a1 Col16a1 Col19a1 Col1a2
Col23a1 Col25a1 Col27a1 Col2a1 Col4a1 Col4a2 Col8a1 Colec12 Colgalt1 Colgalt2 Commd1 Commd10 Commd1b Commd2 Commd3 Commd4 Commd5 Commd6 Commd7 Commd8 Commd9 Comt Comtd1 Cop1 Copa
Copb1 Copb2 Cope Copg1 Copg2 Coprs Cops3 Cops4 Cops5 Cops6 Cops7b Cops8 Copz1 Copz2 Coq10b Coq2 Coq4 Coq5 Coq6 Coq7 Coq8a Coq8b Coq9 Coro1a Coro1b
Coro1c Coro2a Coro2b Coro6 Coro7 Cort Cotl1 Cox10 Cox11 Cox14 Cox15 Cox16 Cox17 Cox18 Cox19 Cox20 Cox4i1 Cox5a Cox5b Cox5b-ps Cox6a1 Cox6b1 Cox6b2 Cox6c Cox7a1
Cox7a2 Cox7a2l Cox7c Cox8a Cox8c Coxfa4 Coxfa4l3 Cpap Cpd Cpeb1 Cpeb2 Cpeb3 Cped1 Cplane1 Cplane2 Cpne1 Cpne2 Cpne3 Cpne4 Cpne5 Cpne8 Cpox Cpsf1 Cpsf2 Cpsf3
Cpsf4 Cpsf4l Cpsf6 Cpsf7 Cpt1a Cpt1c Cpt2 Cptp Cpxm1 Cpz Cr2 Cracd Cracdl Cracr2a Cracr2b Cradd Cramp1 Crat Crb1 Crbn Crcp Creb1 Creb3 Creb3l1 Creb3l2
Creb5 Crebl2 Crebrf Crebzf Creg1 Creld1 Creld2 Crem Crhr1 Crip1 Crip2 Cript Cripto Crispld2 Crk Crkl Crlf2 Crlf3 Crmp1 Crocc Crocc2 Crot Crtac1 Crtap Crtc1
Crtc2 Cry1 Cry2 Crybg1 Crybg2 Crygn Cryl1 Cryz Cryzl1 Cryzl2 Csdc2 Csde1 Cse1l Csf3r Csgalnact1 Csgalnact2 Csk Csmd1 Csnk1a1 Csnk1d Csnk1e Csnk1g1 Csnk1g2 Csnk2a1 Csnk2b
Cspg4 Cspp1 Csrnp2 Csrnp3 Csrp1 Csrp2 Cstf1 Cstf2 Cstf2t Cstf3 Ctag2l1 Ctag2l2 Ctbp1 Ctbp2 Ctbs Ctc1 Ctcf Ctdnep1 Ctdp1 Ctdsp1 Ctdspl Ctdspl2 Ctf2 Cth Ctnna1
Ctnna2 Ctnna3 Ctnnal1 Ctnnb1 Ctnnbip1 Ctnnbl1 Ctnnd1 Ctnnd2 Ctns Ctps1 Ctps2 Ctr9 Ctsa Ctsb Ctsc Ctsd Ctsf Ctsh Ctsl Ctso Ctsz Cttn Cttnbp2 Cttnbp2nl Ctu1
Ctu2 Ctxn1 Ctxnd1 Cuedc1 Cuedc2 Cul1 Cul2 Cul3 Cul4a Cul4b Cul5 Cul7 Cul9 Cuta Cutc Cux1 Cux2 Cwc15 Cwc22 Cwc25 Cwc27 Cwf19l2 Cx3cl1 Cxadr Cxcl12
Cxcl2 Cxcr4 Cxxc1 Cxxc4 Cyb561 Cyb561d1 Cyb561d2 Cyb5a Cyb5b Cyb5d1 Cyb5d2 Cyb5r2 Cyb5r4 Cyb5rl Cyba Cybc1 Cyc1 Cycs Cyfip1 Cyfip2 Cyhr1 Cyld Cyp1a1 Cyp1a2 Cyp1b1
Cyp20a1 Cyp24a1 Cyp26a1 Cyp2ab1 Cyp2c23 Cyp2j13 Cyp2j6 Cyp2s1 Cyp2t4 Cyp2u1 Cyp39a1 Cyp46a1 Cyp4f16 Cyp4f17 Cyp4v3 Cyp51 Cyren Cyrib Cys1 Cysrt1 Cystm1 Cyth1 Cyth2 Cyth3 Cyth4
Cyyr1 Czib D030025P21Rik D130043K22Rik D130052B06Rik D16Ertd472e D17H6S53E D2hgdh D330020A13Rik D3Ertd751e D430041D05Rik D5Ertd579e D630036H23Rik D630045J12Rik D8Ertd738e D930048N14Rik Daam1 Dab1 Dab2ip Dach1 Dach2 Dact3 Dad1 Dag1 Dagla
Daglb Dalrd3 Dand5 Dap Dap3 Dapk2 Dapk3 Dapp1 Dars1 Dars2 Daw1 Daxx Dazap1 Dazap2 Dazl Dbf4 Dbi Dbil5 Dbndd1 Dbndd2 Dbnl Dbp Dbr1 Dbt Dbx1
Dcaf1 Dcaf10 Dcaf11 Dcaf12 Dcaf12l1 Dcaf13 Dcaf15 Dcaf17 Dcaf4 Dcaf5 Dcaf6 Dcaf7 Dcaf8 Dcakd Dcbld1 Dcbld2 Dcc Dcdc2a Dcdc2b Dchs2 Dck Dclk1 Dclk2 Dclk3 Dclre1a
Dclre1b Dclre1c Dcp1a Dcp2 Dcph1 Dcps Dctn1 Dctn2 Dctn3 Dctn4 Dctn5 Dctn6 Dcun1d1 Dcun1d2 Dcun1d3 Dcun1d4 Dcxr Dda1 Ddah1 Ddb1 Ddb2 Ddhd1 Ddhd2 Ddi2 Ddias
Ddit3 Ddit4 Ddit4l Ddn Ddost Ddr1 Ddrgk1 Ddt Ddx1 Ddx10 Ddx11 Ddx17 Ddx18 Ddx19a Ddx19b Ddx20 Ddx23 Ddx24 Ddx25 Ddx27 Ddx31 Ddx39a Ddx39b Ddx3x Ddx41
Ddx42 Ddx43 Ddx46 Ddx47 Ddx49 Ddx50 Ddx51 Ddx52 Ddx54 Ddx55 Ddx56 Ddx59 Ddx6 Ddx60 Deaf1 Decr2 Dedd Dedd2 Def6 Def8 Defb30 Degs1 Degs2 Dek Dennd10
Dennd11 Dennd1a Dennd1b Dennd2a Dennd2b Dennd2c Dennd3 Dennd4b Dennd4c Dennd5a Dennd5b Dennd6a Dennd6b Denr Depdc1a Depdc1b Depdc5 Depdc7 Deptor Derl1 Derl2 Derl3 Derpc Des Desi1
Desi2 Det1 Deup1 Dexi Dffa Dffb Dgat1 Dgat2 Dgcr2 Dgcr6 Dgcr8 Dgka Dgkd Dgke Dgkg Dgkh Dgki Dgkk Dgkq Dgkz Dguok Dhcr24 Dhcr7 Dhdds Dhfr
Dhodh Dhps Dhrs1 Dhrs11 Dhrs13 Dhrs3 Dhrs4 Dhrs7 Dhrs7b Dhtkd1 Dhx15 Dhx16 Dhx29 Dhx30 Dhx32 Dhx33 Dhx34 Dhx35 Dhx36 Dhx37 Dhx38 Dhx40 Dhx8 Dhx9 Diablo
Diaph1 Diaph3 Dicer1 Dido1 Dimt1 Dio1 Dio3 Dip2a Dip2b Dip2c Dipk1a Dipk1b Dipk1c Dipk2a Dis3 Dis3l2 Disc1 Disp1 Disp2 Disp3 Dixdc1 Dkc1 Dkk3 Dkkl1 Dlat
Dlc1 Dld Dlg1 Dlg3 Dlg4 Dlg5 Dlgap1 Dlgap2 Dlgap4 Dlk1 Dll1 Dll3 Dll4 Dlst Dlx1 Dlx3 Dlx4 Dlx6 Dmac1 Dmac2 Dmac2l Dmap1 Dmbx1 Dmc1 Dmkn
Dmpk Dmrt2 Dmrta1 Dmrta2 Dmrtc2 Dmtf1 Dmtn Dmwd Dmxl2 Dna2 Dnaaf1 Dnaaf10 Dnaaf11 Dnaaf4 Dnaaf5 Dnah10 Dnah2 Dnah6 Dnai1 Dnai2 Dnai4 Dnai7 Dnaja1 Dnaja2 Dnaja3
Dnajb1 Dnajb11 Dnajb12 Dnajb14 Dnajb2 Dnajb3 Dnajb4 Dnajb5 Dnajb6 Dnajb9 Dnajc1 Dnajc11 Dnajc12 Dnajc13 Dnajc14 Dnajc15 Dnajc16 Dnajc17 Dnajc18 Dnajc19 Dnajc2 Dnajc21 Dnajc22 Dnajc25 Dnajc28
Dnajc3 Dnajc30 Dnajc4 Dnajc5 Dnajc5g Dnajc6 Dnajc7 Dnajc8 Dnajc9 Dnal1 Dnal4 Dnali1 Dnase1l1 Dnase2a Dnd1 Dner Dnhd1 Dnlz Dnm1 Dnm1l Dnm2 Dnm3 Dnmt1 Dnmt3a Dnmt3b
Dnpep Dnph1 Dnttip1 Dnttip2 Dock10 Dock2 Dock3 Dock4 Dock5 Dock6 Dock8 Dock9 Dohh Dok4 Dok5 Dok6 Dok7 Dolk Dolpp1 Donson Dop1a Dop1b Dot1l Dpagt1 Dpcd
Dpf1 Dpf2 Dpf3 Dph1 Dph2 Dph3 Dph6 Dph7 Dpm1 Dpm2 Dpm3 Dpp10 Dpp3 Dpp4 Dpp6 Dpp8 Dpp9 Dppa2 Dppa3 Dppa5a Dpy19l1 Dpy19l3 Dpy19l4 Dpy30 Dpyd
Dpysl2 Dpysl5 Dr1 Dram1 Dram2 Drap1 Draxin Drc10 Drc2 Drc3 Drc4 Drc5 Drc8 Drd2 Drg1 Drg2 Drosha Dsc2 Dscam Dsel Dsg2 Dsn1 Dsp Dst Dstn
Dstyk Dtd1 Dtd2 Dtl Dtnb Dtnbp1 Dtwd1 Dtwd2 Dtx1 Dtx2 Dtx4 Dtymk Duox2 Duoxa2 Dus1l Dus2 Dus3l Dus4l Dusp1 Dusp10 Dusp11 Dusp12 Dusp14 Dusp16 Dusp18
Dusp19 Dusp2 Dusp22 Dusp23 Dusp26 Dusp28 Dusp3 Dusp5 Dusp6 Dusp7 Dusp9 Dut Dvl1 Dvl2 Dxo Dydc1 Dym Dync1h1 Dync1i1 Dync1i2 Dync1li1 Dync2h1 Dync2i1 Dynll1 Dynll2
Dynlrb1 Dynlrb2 Dynlt1 Dynlt2b Dynlt3 Dyrk1a Dyrk1b Dyrk2 Dyrk3 Dyrk4 Dysf Dzip1l Dzip3 E030030I06Rik E130114P18Rik E130116L18Rik E130208F15Rik E2f1 E2f2 E2f3 E2f4 E2f5 E2f6 E2f7 E2f8
E4f1 Eaf1 Eaf2 Eapp Ears2 Ebag9 Ebf1 Ebf2 Ebf3 Ebf4 Ebna1bp2 Ece1 Ece2 Ecel1 Ech1 Echdc1 Echs1 Eci1 Eci2 Ecpas Ecscr Ecsit Eda Edar Edc4
Edem1 Edem2 Edem3 Edf1 Edn1 Edn3 Ednrb Edrf1 Eea1 Eed Eef1a1 Eef1akmt1 Eef1akmt2 Eef1akmt3 Eef1akmt4 Eef1b2 Eef1d Eef1e1 Eef1g Eef2 Eef2k Eef2kmt Eefsec Eeig1 Eeig2
Eepd1 Efcab11 Efcab14 Efcab3 Efcab6 Efcc1 Efemp1 Efemp2 Efhb Efhc1 Efhd1 Efhd2 Efl1 Efna1 Efna2 Efna3 Efna4 Efnb1 Efnb2 Efr3b Egf Egfem1 Egfl6 Egfl7 Egln1
Egln2 Egln3 Egr1 Egr2 Ehbp1 Ehbp1l1 Ehd1 Ehd2 Ehd3 Ehd4 Ehhadh Ehmt1 Ehmt2 Ei24 Eid1 Eid2 Eid2b Eif1 Eif1a Eif1ad Eif1ax Eif1b Eif2a Eif2ak1 Eif2ak2
Eif2ak3 Eif2ak4 Eif2b1 Eif2b2 Eif2b3 Eif2b4 Eif2b5 Eif2d Eif2s2 Eif2s3x Eif2s3y Eif3a Eif3b Eif3c Eif3d Eif3e Eif3f Eif3g Eif3h Eif3i Eif3j1 Eif3j2 Eif3k Eif3l Eif3m
Eif4a1 Eif4a2 Eif4a3 Eif4b Eif4e Eif4e2 Eif4ebp2 Eif4enif1 Eif4g1 Eif4g2 Eif4h Eif5 Eif5a Eif5a2 Eif5b Eif6 Eipr1 Elac1 Elac2 Elapor1 Elavl1 Elavl2 Elavl3 Elf1 Elf2
Elf3 Elf4 Elf5 Elfn1 Elfn2 Elk1 Elk3 Elk4 Ell Ell2 Ell3 Elmo1 Elmo2 Elmod1 Elmod2 Elmod3 Eloa Elob Eloc Elof1 Elovl1 Elovl2 Elovl4 Elovl5 Elovl7
Elp1 Elp2 Elp3 Elp4 Elp5 Elp6 Emb Emc1 Emc10 Emc2 Emc4 Emc6 Emc7 Emc8 Emc9 Emd Eme1 Eme2 Emg1 Emid1 Emilin2 Emilin3 Eml1 Eml2 Eml3
Eml4 Eml5 Eml6 Emsy Emx2 En2 Enah Enc1 Endod1 Endog Endov Eng Engase Enkd1 Enkur Eno1 Eno2 Eno3 Eno4 Enoph1 Enox1 Enox2 Enpp2 Enpp4 Enpp5
Ensa Entpd1 Entpd2 Entpd5 Entpd6 Entpd7 Entr1 Entrep1 Entrep2 Entrep3 Eny2 Eogt Eomes Ep300 Ep400 Epas1 Epb41 Epb41l1 Epb41l2 Epb41l3 Epb41l4a Epb41l4b Epb41l5 Epc1 Epc2
Epg5 Epha2 Epha3 Epha5 Epha6 Epha7 Ephb2 Ephb3 Ephb4 Ephb6 Ephx3 Ephx4 Epm2aip1 Epn1 Epn2 Epo Epop Eprs1 Eps15 Eps15l1 Eps8 Eps8l1 Eps8l2 Eral1 Erbb2
Erbb3 Erbb4 Erbin Erc1 Erc2 Ercc1 Ercc2 Ercc3 Ercc4 Ercc5 Ercc6 Ercc6l Ercc6l2 Ercc8 Erg28 Ergic2 Ergic3 Erh Eri1 Eri2 Eri3 Erich1 Erich2 Erich6 Erlec1
Erlin1 Erlin2 Ermp1 Ero1a Ero1b Erp29 Erp44 Errfi1 Esco1 Esco2 Esd Esf1 Espl1 Espn Esr1 Esrp1 Esrp2 Esrra Esrrb Ess2 Esx1 Esyt2 Etaa1 Etf1 Etfa
Etfb Etfbkmt Etfdh Etfrf1 Etnk1 Ets1 Ets2 Etv1 Etv3 Etv4 Etv5 Etv6 Eva1a Eva1b Eva1c Evc Evc2 Evi2a Evi5 Evi5l Evl Evpl Evx1 Ewsr1 Exd1
Exd2 Exo1 Exo5 Exoc1 Exoc2 Exoc3l2 Exoc3l4 Exoc4 Exoc5 Exoc6 Exoc6b Exoc7 Exoc8 Exog Exosc1 Exosc10 Exosc2 Exosc3 Exosc4 Exosc5 Exosc7 Exosc8 Exosc9 Ext1 Ext2
Extl1 Extl2 Extl3 Eya1 Eya3 Ezh1 Ezh2 Ezr F10 F11r F2r F2rl1 F3 F8 F8a Fa2h Faah Faap100 Faap20 Faap24 Fabp3 Fadd Fads1 Fads2 Fads3
Fads6 Faf1 Faf2 Fah Fahd1 Faim Faiml Fam107b Fam110b Fam111a Fam114a2 Fam117a Fam117b Fam120a Fam120b Fam120c Fam124a Fam131a Fam133b Fam135a Fam13b Fam13c Fam149a Fam151b Fam161a
Fam161b Fam162a Fam162b Fam163a Fam163b Fam167a Fam168a Fam168b Fam169a Fam174a Fam174b Fam174c Fam178b Fam181b Fam184a Fam185a Fam187b Fam193a Fam193b Fam199x Fam204a Fam20b Fam20c Fam216a Fam217b
Fam219a Fam219b Fam220a Fam221a Fam221b Fam222a Fam222b Fam227a Fam227b Fam228b Fam229b Fam234a Fam234b Fam241b Fam32a Fam3a Fam3c Fam43a Fam43b Fam47e Fam50a Fam53a Fam53b Fam53c Fam72a
Fam76a Fam76b Fam78a Fam78b Fam81a Fam89a Fam89b Fam90a1b Fam91a1 Fam98a Fam98b Fam98c Fan1 Fanca Fancb Fancc Fancd2os Fancf Fanci Fancl Fancm Fank1 Far1 Farp1 Farp2
Fars2 Farsa Farsb Fasn Fastk Fastkd1 Fastkd2 Fastkd3 Fastkd5 Fat1 Fat4 Fau Faxc Fbf1 Fbh1 Fbl Fblim1 Fbln1 Fbln7 Fbrsl1 Fbxl12 Fbxl13 Fbxl16 Fbxl17 Fbxl18
Fbxl19 Fbxl2 Fbxl20 Fbxl21 Fbxl3 Fbxl5 Fbxl6 Fbxl7 Fbxl8 Fbxl9 Fbxo10 Fbxo16 Fbxo17 Fbxo2 Fbxo21 Fbxo22 Fbxo24 Fbxo25 Fbxo27 Fbxo28 Fbxo3 Fbxo30 Fbxo31 Fbxo33 Fbxo34
Fbxo36 Fbxo38 Fbxo39 Fbxo4 Fbxo41 Fbxo42 Fbxo43 Fbxo44 Fbxo45 Fbxo46 Fbxo47 Fbxo48 Fbxo5 Fbxo6 Fbxo7 Fbxo9 Fbxw11 Fbxw17 Fbxw2 Fbxw5 Fbxw7 Fbxw8 Fbxw9 Fcer1g Fcf1
Fcgr3 Fcho1 Fcho2 Fchsd1 Fchsd2 Fcor Fcsk Fdft1 Fdx1 Fdx2 Fdxacb1 Fdxr Fech Fem1a Fem1b Fem1c Fen1 Fer1l5 Fer1l6 Ferry3 Fetub Fez2 Fezf1 Fezf2 Ffar4
Fgd1 Fgd2 Fgd4 Fgd6 Fgf1 Fgf11 Fgf13 Fgf18 Fgf2 Fgf20 Fgf22 Fgf3 Fgf4 Fgf9 Fgfr1 Fgfr1op2 Fgfr2 Fgfr3 Fgfr4 Fgfrl1 Fggy Fgl2 Fgr Fh1 Fhad1
Fhdc1 Fhip1b Fhip2a Fhip2b Fhit Fhl1 Fhl4 Fhod1 Fhod3 Fibp Ficd Fig4 Figla Fign Fignl1 Filip1 Fimp1 Fip1l1 Fis1 Fitm2 Fiz1 Fkbp10 Fkbp11 Fkbp15 Fkbp1a
Fkbp1b Fkbp2 Fkbp3 Fkbp4 Fkbp5 Fkbp6 Fkbp7 Fkbp8 Fkbp9 Fkbpl Fkrp Fktn Flad1 Flcn Flii Flna Flnb Flot1 Flot2 Flrt2 Flrt3 Flt1 Flt3 Flt3l Flvcr1
Flvcr2 Flywch1 Flywch2 Fmc1 Fmn1 Fmn2 Fmnl2 Fmnl3 Fmo5 Fmr1 Fn1 Fn3k Fn3krp Fnbp1 Fnbp4 Fndc1 Fndc3a Fndc3b Fnip1 Fnip2 Fntb Focad Folr1 Fos Fosb
Fosl2 Foxa1 Foxa2 Foxa3 Foxc1 Foxc2 Foxd1 Foxd2 Foxf1 Foxf2 Foxi3 Foxj3 Foxk1 Foxk2 Foxl2 Foxn2 Foxn3 Foxn4 Foxo1 Foxo3 Foxo4 Foxo6 Foxp1 Foxp2 Foxp4
Foxq1 Foxr1 Foxred1 Foxred2 Fpgs Fpgt Fra10ac1 Frat1 Frat2 Frem2 Frg2f1 Frmd4a Frmd4b Frmd5 Frmd6 Frmd8 Frmpd1 Frrs1l Frs3 Fry Fryl Frzb Fsbp Fscn1 Fsd1
Fsd1l Fsip2l Fst Fstl3 Fstl4 Fstl5 Fth1 Ftl1 Fto Ftsj1 Ftsj3 Fubp1 Fubp3 Fuca1 Fuca2 Fundc1 Fundc2 Fuom Fus Fut10 Fut4 Fut8 Fut9 Fuz Fxn
Fxr1 Fxr2 Fxyd6 Fyco1 Fyn Fyttd1 Fzd3 Fzd4 Fzd6 Fzd8 Fzd9 Fzr1 G2e3 G3bp1 G3bp2 G430095P16Rik G6pc3 G6pdx Gaa Gab1 Gab2 Gab3 Gabarap Gabarapl2 Gabbr1
Gabbr2 Gabpa Gabpb1 Gabpb2 Gabra1 Gabra2 Gabra4 Gabrb1 Gabrb2 Gabrb3 Gabrd Gabre Gabrg3 Gad1 Gad2 Gadd45a Gadd45b Gadd45g Gak Gal3st1 Gal3st3 Gal3st4 Galc Gale Galk1
Galk2 Galm Galns Galnt1 Galnt10 Galnt13 Galnt14 Galnt16 Galnt17 Galnt2 Galnt3 Galnt4 Galnt6 Galnt7 Galnt9 Galp Galr2 Galr3 Gamt Gan Ganab Ganc Gap43 Gapdh Gapvd1
Gar1 Garem1 Garem2 Garin5a Garnl3 Gars1 Gart Gas1 Gas2 Gas2l1 Gas7 Gask1a Gata3 Gata6 Gatad2a Gatad2b Gatb Gatc Gatd1 Gatd3a Gatm Gba1 Gba2 Gbf1 Gbp5
Gbp7 Gbx2 Gca Gcat Gcc2 Gcdh Gcfc2 Gcgr Gch1 Gchfr Gck Gclc Gclm Gcn1 Gcnt2 Gcsh Gdap2 Gde1 Gdf1 Gdf10 Gdf11 Gdf3 Gdf6 Gdf9 Gdi1
Gdi2 Gdnf Gdpd1 Gdpd5 Gdpgp1 Gemin2 Gemin4 Gemin5 Gemin6 Gemin7 Gemin8 Gen1 Get1 Get4 Gfap Gfer Gfi1b Gfm1 Gfm2 Gfod2 Gfpt1 Gfpt2 Gfra1 Gfra4 Gfus
Gga1 Gga2 Gga3 Ggact Ggct Ggcx Ggnbp1 Ggnbp2 Ggps1 Ggt1 Ggt7 Gh Ghitm Ghr Ghsr Gid4 Gid8 Gigyf2 Gimap5 Gimap9 Gin1 Ginm1 Gins1 Gins2 Gins3
Gins4 Gipc1 Gipc2 Git1 Git2 Gja1 Gja4 Gjb1 Gjb2 Gjb5 Gjc1 Gk Gk2 Gk5 Gla Glb1l Glcci1 Glce Gldc Gldn Gle1 Glg1 Gli1 Gli2 Gli3
Glipr1 Glipr1l2 Glipr2 Glis2 Glmn Glo1 Glod4 Glp2r Glra2 Glra3 Glrb Glrx2 Glrx3 Glrx5 Gls Gls2 Glt28d2 Glt8d2 Gltp Glud1 Glul Gm10190 Gm10295 Gm10549 Gm10642
